Relations of Homo sapiens ZNF282 in MSigDB transcription factor motif sets, through Pathway Commons

ZNF282 has its expression controlled by DBP; ETS2; FOXA1; SMAD4; SP1.